Double Strand DNA Homologous Repair
Homo sapiens, Enrichr library Elsevier Pathway Collection

Set type: genes taking part in a curated pathway
Resource: http://www.transgene.ru/disease-pathways/

Genes (20):
BRCA2, MRE11, RAD52, BARD1, NBN, UIMC1, ATM, BRCA1, XRCC2, BRCC3, MDC1, ATRX, RAD50, H2AX, SMC1A, ABRAXAS1, RBBP8, UBE2N, RAD51, XRCC3
